Organism: Homo sapiens
Source: ChEA3 tissue library, skin
Content: genes co-expressed with the factor in samples of this tissue

Co-expressed genes (300):
KHDC1P1, RP1-28C20.1, SNRPCP5, CTC-398G3.1, MTCO1P11, ZNF839P1, AF131215.1, RPS12P5, ZNF641, AC011290.5, PYY2, NARS1P2, PGAM1P6, CAPN11, THUMPD3, OR52B5P, USP1, RP1-95L4.2, PSMD10P1, CCR10, HAUS6, PI4KAP1, LRRC63, RP11-333E13.2, RPS23P5,
TMOD2, RP11-390F4.2, RP11-108B14.1, TPST1, RPS3AP44, NSMAF, TIGD7, URAHP, TXLNG, AC010150.1, BNIP3P40, FBXO10, RNF138, DHFR, RP11-713C19.1, AC010095.6, NUCKS1, RPS3AP3, RASGEF1C, XPOT, FRA10AC1, DUSP12, DONSON, DEFB109B, CTB-134H23.2,
CDC25A, ZNF664, VHL, PHF6, USP13, TBC1D3G, AC000095.12, PRSS2, EXO1, FRMD8P1, TRAM1, HEY1, DTL, TRAF2, FANCI, HDAC2, MAPK6P2, MTPN, RPL12P47, ALX3, RPSAP9, NETO2, GNB1L, CBX3, CDC7,
TOMM20, PPIAL4E, ZMYM6, RP11-1166P10.1, ZNF962P, RDX, DESI2, XPO1, GSPT1, RP11-46A10.6, B4GALT3, SRSF1, HSPA13, GLO1, DEK, TMPO, RAF1, NUP133, CFAP20, RADX, POU4F1, FAR1, CDH2, RPAP3, TBC1D3H,
NCAPG2, ARMCX7P, HSPH1, ROCK1, DPY19L1, LIN9, MCM10, TNPO1, REN, CANX, RPRD1A, CDX2, TAS1R3, KHDRBS1, RSL24D1P1, PPP4R2, AMOT, MEIS3P2, CLTC, NRAS, CTD-2503O16.1, PARP1, PRDM13, E2F6P4, BARHL2,
DCLRE1A, CCT8, NKX2-5, RP5-854E16.2, HS2ST1, ZNF24, SPCS3, LBR, EXOC5, CRYGD, LSM3P4, TFG, TMED10P1, EEF1A1P3, STT3B, POM121L7P, UBA2, NUDT21, MEIS3P1, CCT2, MNX1, NUP205, TBCD, IPO7, ACSL4,
SLC25A24, ZNF768, MEF2B, ARHGAP19, WRAP73, CAND1, RHOXF1P3, HMGN1, AGPS, HOXD13, PDS5A, RP11-16L9.1, RP4-791K14.2, TOPBP1, CCDC181, HLTF, ZNF853, TACC3, CYP4F32P, RBM11, PRMT3, LPGAT1, NKRF, RBBP8, PDIK1L,
HNRNPK, PSMD7P1, SPINK2, CHST7, POGK, NSD2, RPS4X, GPD2, AC109829.2, ALKAL1, TMED10, KIF28P, ZNF648, BRD7, NUP85, SMC1A, OCRL, MZT1, OXCT2, PI4KAP2, SLAIN1, GJC1, GPRASP2, GMCL1, MIB1,
GATA4, RBBP4, GNA13, SERBP1, DENND6A, NDC1, HMX1, OR2C3, IARS2, B4GAT1, SMIM45, RB1, C2orf72, TVP23BP1, ANKRD26, LBX1, DEPDC1, NEMP1, RBBP7, PPP3R1, LMNB1, DARS2, ZNF148, RFC5, RBM27,
LHX9, AFG1L, TAF5L, TMEM181, PTGES3, TOMM70, GRB10, HIF1AN, NFU1P1, RP11-560B16.5, POLR2B, KLHL9, DHX9, KLHL15, BECN1, ACTR2, CKAP5, PCBP2, KIF5B, POLA1, RUMY2, DLAT, HSP90B1, CA8, RP3-375P9.2,
DPY19L4, EIF3A, TOP2B, RPL7P17, G3BP2, THAP12, ITGB1, RTL6, GSTM4, RP6-24A23.6, FAM199X, SEMA3C, PRR11, TMED7, ARPP19, GBX1, CDC23, SUZ12, RPRM, NAA50, RP11-844P9.2, NUS1, NONO, TASOR, HNRNPA1,
CDC27, CPD, TMED8, SLC7A6, PTPN11, CDC6, AC113404.1, ANGEL2, CCNA2, HOXB9, LRRC58, CMTM4, TEDC2, IPO8, YEATS4, AASDHPPT, HMMR, MTREX, C1QL4, UHMK1, USP25, TRUB1, SLC4A7, NKX6-1, API5

Transcription factor: CGGBP1 (CGG triplet repeat binding protein 1)
